Set: Hyperekplexia-epilepsy syndrome ORPHA:163985
Species: Homo sapiens
Database: Enrichr library Orphanet Augmented 2021
Set type: genes associated with a disease
Resource: http://www.orphadata.org/

Genes (101):
FTO LRRC4C OPCML CNTN2 ADCY2 KCNB1 GDAP1L1 GAD2 B3GAT1 DLG2 CYP46A1 VSTM2A CLASP2 NCAN TMOD2 GPM6B CNTNAP5 ATCAY GRIA2 ZNF382 VWC2 ZSCAN30 TCEAL2 HCN1 TRPM3
AKAP6 RUFY3 SPHKAP SNAP91 TTYH1 GRIA4 GABRA1 GRIN2B RAB3C DCX GABRB2 ASTN1 KCNA2 ADCYAP1R1 CACNA1A GRIA1 LSAMP NTRK3 SVOP ATP1B2 AMER2 ELAVL3 CA10 ST8SIA3 PAK3
ARHGEF9 CADM2 CADPS SCN3B TMEM132B RBFOX1 XKR4 ABI2 TNR RGS8 PTPN5 UNC79 SYT4 DGKB NEGR1 SRRM4 SORCS3 FAM135B CELF4 SYNPR SCG3 GRM3 NEXMIF AP3B2 PPP2R2B
CTNNA2 LRRTM3 ATP1A2 ZDHHC15 FUT9 STMN4 GALNT17 SEZ6 SLC4A8 PCSK2 FRRS1L NSG2 VWC2L SSBP2 CDKL5 NOVA1 TMEM196 TMEM130 KCNJ9 NAPB NRXN1 MAGI2 SEZ6L SRGAP3 DDX25
UNC80
